# structural constituent of ribosome

Organism: Candida dubliniensis CD36
Source: Gene Ontology annotations
Aspect: molecular function
Evidence codes: IEA electronic annotation

The action of a molecule that contributes to the structural integrity of the ribosome.

Genes annotated directly: enables, IEA (43):
- RPL40B (Rpl40bp)
- RPS14B (40S ribosomal protein uS11)
- RPL38 (60S ribosomal protein eL38)
- RPL43A (60S ribosomal protein eL43)
- RPL25 (60S ribosomal protein uL23)
- RPL42 (60S ribosomal protein eL42)
- CD36_06060 (60S ribosomal protein eL39)
- CD36_06440 (60S ribosomal protein eL34)
- RPS26A (40S ribosomal protein eS26)
- RPS7A (40S ribosomal protein eS7)
- RPS16A (40S ribosomal protein uS9)
- RPL13 (60S ribosomal protein eL13)
- RPL3 (60S ribosomal protein uL3)
- RPL23A (60S ribosomal protein uL14)
- RPS20 (40S ribosomal uS10 domain-containing protein)
- RPL11 (60S ribosomal protein uL5)
- RPL12 (60S ribosomal protein uL11)
- RPL14 (60S ribosomal protein eL14)
- RPL28 (60S ribosomal protein uL15)
- RPS15 (40S ribosomal protein uS19)
- RPL20B (60S ribosomal protein eL20)
- RPL16A (60S ribosomal protein uL13)
- RPL35 (60S ribosomal protein uL29)
- RPS18 (40S ribosomal protein uS13)
- RPS1 (40S ribosomal protein eS1)
- RPS24 (40S ribosomal protein eS24)
- CD36_25590 (snoRNA-binding rRNA-processing protein)
- RPL21A (60S ribosomal protein eL21)
- RPS4A (40S ribosomal protein eS4)
- RPS30 (40S ribosomal protein eS30)
- RPL18 (60S ribosomal protein eL18)
- RPL19A (60S ribosomal protein eL19)
- RPL32 (60S ribosomal protein eL32)
- UBI3 (ubiquitin-40S ribosomal protein S31 fusion protein)
- CD36_50350 (mitochondrial 54S ribosomal protein bL34m)
- RPL27A (60S ribosomal protein eL27)
- RPL10A (60S ribosomal protein uL1)
- RPL5 (60S ribosomal protein uL18)
- RPL4B (60S ribosomal protein uL4)
- CD36_04570 (mitochondrial 54S ribosomal protein bL36m)
- RPL10 (60S ribosomal protein uL16)
- RPS17B (40S ribosomal protein eS17)
- CD36_03380 (40S ribosomal protein uS8)

Identifier: GO:0003735
Parent terms: is a structural molecule activity
